# endoplasmic reticulum unfolded protein response

Organism: Xenopus laevis
Source: Gene Ontology annotations
Aspect: biological process
Evidence codes: IEA electronic annotation; ISS sequence or structural similarity

The series of molecular signals generated as a consequence of the presence of unfolded proteins in the endoplasmic reticulum (ER) or other ER-related stress; results in changes in the regulation of transcription and translation.

Genes annotated directly (2):
- vapb.S (VAMP (vesicle-associated membrane protein)-associated protein B and C S homeolog): acts upstream of or within, ISS
- yod1.L (YOD1 deubiquitinase L homeolog): acts upstream of or within, ISS

Genes annotated directly: acts upstream of or within, IEA (9):
- ern2.L (endoplasmic reticulum to nucleus signaling 2 L homeolog)
- ern2.S (endoplasmic reticulum to nucleus signaling 2 S homeolog)
- erlec1.L (endoplasmic reticulum lectin 1 L homeolog)
- os9.L (osteosarcoma amplified 9, endoplasmic reticulum lectin L homeolog)
- erlec1.S (endoplasmic reticulum lectin 1 S homeolog)
- ern1.S (endoplasmic reticulum to nucleus signaling 1 S homeolog)
- xbp1.L (X-box binding protein 1 L homeolog)
- os9.S (osteosarcoma amplified 9, endoplasmic reticulum lectin S homeolog)
- ern1.L (endoplasmic reticulum to nucleus signaling 1 L homeolog)

Further genes annotated to more specific terms (1):
- eif2s1.S (eukaryotic translation initiation factor 2 subunit alpha S homeolog)

Identifier: GO:0030968
Synonyms: ER unfolded protein response; erUPR
Parent terms: is a response to endoplasmic reticulum stress; is a intracellular signal transduction; part of cellular response to unfolded protein
Child terms with annotated genes: IRE1-mediated unfolded protein response (4); PERK-mediated unfolded protein response (1)
